L-tyrosine catabolic process
Canis lupus familiaris, Gene Ontology annotations

The chemical reactions and pathways resulting in the breakdown of L-tyrosine.

Identifier: GO:0006572
Synonyms: tyrosine breakdown; tyrosine catabolism; tyrosine degradation
Parent terms: is a amino acid catabolic process; is a aromatic amino acid catabolic process; is a proteinogenic amino acid catabolic process
Aspect: biological process
Evidence codes: IBA biological aspect of ancestor; IEA electronic annotation

Genes annotated directly (5):
- FAH (fumarylacetoacetate hydrolase): involved in, IBA; IEA
- GSTZ1 (glutathione S-transferase zeta 1): involved in, IEA
- HPD (4-hydroxyphenylpyruvate dioxygenase): involved in, IEA
- IL4I1 (interleukin 4 induced 1): involved in, IEA
- TAT (tyrosine aminotransferase): involved in, IBA; IEA
